microRNA set: FXR1
Species: Homo sapiens
Database: miEAA, NPInter mature

microRNAs (193):
hsa-miR-100-3p, hsa-miR-101-3p, hsa-miR-103a-2-5p, hsa-miR-107, hsa-miR-1179, hsa-miR-1183, hsa-miR-1197, hsa-miR-1237-3p, hsa-miR-1238-3p, hsa-miR-1244, hsa-miR-1248, hsa-miR-1252-5p, hsa-miR-1257, hsa-miR-125a-3p, hsa-miR-125b-5p, hsa-miR-126-3p, hsa-miR-1266-5p, hsa-miR-1269a, hsa-miR-127-3p, hsa-miR-1278, hsa-miR-1279, hsa-miR-1288-3p, hsa-miR-1290, hsa-miR-1298-5p, hsa-miR-1299,
hsa-miR-1301-3p, hsa-miR-130a-3p, hsa-miR-130b-3p, hsa-miR-132-3p, hsa-miR-137-3p, hsa-miR-140-3p, hsa-miR-144-3p, hsa-miR-145-3p, hsa-miR-146a-3p, hsa-miR-148a-3p, hsa-miR-148b-3p, hsa-miR-149-3p, hsa-miR-151a-3p, hsa-miR-152-3p, hsa-miR-153-3p, hsa-miR-154-3p, hsa-miR-155-3p, hsa-miR-15a-3p, hsa-miR-15b-3p, hsa-miR-16-1-3p, hsa-miR-1825, hsa-miR-190a-5p, hsa-miR-190b-5p, hsa-miR-191-3p, hsa-miR-194-5p,
hsa-miR-195-3p, hsa-miR-199a-3p, hsa-miR-199b-3p, hsa-miR-19a-3p, hsa-miR-19b-1-5p, hsa-miR-200b-3p, hsa-miR-200c-3p, hsa-miR-202-3p, hsa-miR-205-3p, hsa-miR-205-5p, hsa-miR-20a-3p, hsa-miR-21-3p, hsa-miR-2114-3p, hsa-miR-212-3p, hsa-miR-217-5p, hsa-miR-222-3p, hsa-miR-23a-3p, hsa-miR-23b-3p, hsa-miR-25-3p, hsa-miR-27b-3p, hsa-miR-29a-3p, hsa-miR-301a-3p, hsa-miR-301b-3p, hsa-miR-302b-3p, hsa-miR-302d-3p,
hsa-miR-3065-3p, hsa-miR-30a-3p, hsa-miR-30b-3p, hsa-miR-30d-3p, hsa-miR-30e-3p, hsa-miR-31-3p, hsa-miR-3120-3p, hsa-miR-3125, hsa-miR-3129-5p, hsa-miR-3147, hsa-miR-3148, hsa-miR-3163, hsa-miR-3180-3p, hsa-miR-3185, hsa-miR-32-3p, hsa-miR-320a-3p, hsa-miR-320b, hsa-miR-320c, hsa-miR-320d, hsa-miR-323a-3p, hsa-miR-330-3p, hsa-miR-335-3p, hsa-miR-338-3p, hsa-miR-33a-3p, hsa-miR-33b-3p,
hsa-miR-363-3p, hsa-miR-3666, hsa-miR-367-3p, hsa-miR-371a-3p, hsa-miR-379-3p, hsa-miR-380-3p, hsa-miR-384, hsa-miR-411-3p, hsa-miR-424-3p, hsa-miR-4255, hsa-miR-4259, hsa-miR-4275, hsa-miR-4276, hsa-miR-429, hsa-miR-4295, hsa-miR-4307, hsa-miR-4310, hsa-miR-4315, hsa-miR-4325, hsa-miR-4328, hsa-miR-4429, hsa-miR-448, hsa-miR-454-3p, hsa-miR-466, hsa-miR-485-3p,
hsa-miR-486-3p, hsa-miR-489-3p, hsa-miR-493-3p, hsa-miR-494-3p, hsa-miR-495-3p, hsa-miR-497-3p, hsa-miR-499a-3p, hsa-miR-503-5p, hsa-miR-507, hsa-miR-509-3-5p, hsa-miR-509-3p, hsa-miR-510-5p, hsa-miR-513c-5p, hsa-miR-514b-3p, hsa-miR-516b-3p, hsa-miR-518a-3p, hsa-miR-518c-3p, hsa-miR-5195-3p, hsa-miR-519a-3p, hsa-miR-519b-3p, hsa-miR-519c-3p, hsa-miR-520a-3p, hsa-miR-520g-3p, hsa-miR-520h, hsa-miR-525-3p,
hsa-miR-527, hsa-miR-539-5p, hsa-miR-543, hsa-miR-545-3p, hsa-miR-548c-3p, hsa-miR-548d-3p, hsa-miR-548f-3p, hsa-miR-548g-3p, hsa-miR-548l, hsa-miR-548m, hsa-miR-548p, hsa-miR-548t-5p, hsa-miR-548u, hsa-miR-548x-3p, hsa-miR-551b-3p, hsa-miR-552-3p, hsa-miR-557, hsa-miR-561-3p, hsa-miR-567, hsa-miR-5688, hsa-miR-570-3p, hsa-miR-577, hsa-miR-581, hsa-miR-583, hsa-miR-586,
hsa-miR-590-3p, hsa-miR-591, hsa-miR-610, hsa-miR-630, hsa-miR-646, hsa-miR-654-3p, hsa-miR-656-3p, hsa-miR-670-3p, hsa-miR-6807-3p, hsa-miR-7-1-3p, hsa-miR-7-2-3p, hsa-miR-764, hsa-miR-802, hsa-miR-875-3p, hsa-miR-9-3p, hsa-miR-92a-1-5p, hsa-miR-92b-3p, hsa-miR-936
